cell cycle progression in anaphase: increased duration
Saccharomyces cerevisiae S288C, Saccharomyces Genome Database phenotype annotations

Progression of cells through anaphase during M phase of the mitotic cell cycle.

Genes whose perturbation gives this phenotype (2):
- KIP1 (Kip1p): null, classical genetics, determined by the average time between the separation of sister chromatids and the breakdown of the  PMID:9813090
- KIP3 (tubulin-dependent ATPase KIP3): null, classical genetics, determined by the average time between the separation of sister chromatids and the breakdown of the  PMID:9813090
